RP11-443N24.2
Homo sapiens, miEAA, NPInter mature

microRNAs (4):
hsa-miR-216a-3p, hsa-miR-320b, hsa-miR-665, hsa-miR-6884-5p
